Ritonavir
Homo sapiens, Harmonizome dataset CTD Gene-Chemical Interactions

A L-valine derivative in which the alpha-nitrogen of L-valinamide is substituted with a methyl{[2-(propan-2-yl)-1,3-thiazol-4-yl]methyl}carbamoyl group and the amide nitrogen by a (2S,4S,5S)-4-hydroxy-1,6-diphenyl-5-{[(1,3-thiazol-5-ylmethoxy)carbonyl]amino}hexan-2-yl group. An antiretroviral drug from the protease inhibitor class used to treat HIV infection and AIDS, it is often used as a fixed-dose combination with another protease inhibitor, lopinavir. (Chemical Entities of Biological Interest Ontology, CHEBI_45409)

Link: http://ctdbase.org/detail.go?type=chem&acc=D019438
Set type: chemical
Association: gene-chemical associations by manual literature curation
Measurement: association by literature curation

Genes (52):
ABCB1, ABCB11, ADIPOQ, ALB, BAK1, BCL2, BIRC5, CASP1, CASP3, CCL2, CCL3, CCND1, CDK2, CDK4, CDK6, CEBPA, CYP2B6, CYP2C8, CYP2C9, CYP2D6, CYP3A4, CYP3A5, E2F1, ESR1, FASLG,
FOS, GPD1, HMOX1, HSP90AA1, IFNG, IL6, JUN, LEP, LMNA, NFKB1, NFKBIA, NOTCH4, NR1I2, PARP1, PPARG, PRKCA, RB1, REL, RELA, SCARB1, SRC, SREBF1, STAT3, TJP1, TNF,
TP53, ZMPSTE24
